Phenotype: post male contact variant
Species: Caenorhabditis elegans
Database: WormBase phenotype annotations
Description: Any variation in the specific actions or reactions of a hermaphrodite after male contact during mating compared to control.
Identifier: WBPhenotype:0004014
Parent terms: is a hermaphrodite mating variant

Genes whose perturbation gives this phenotype (2):
- hcd-1: (allele) WB:WBVar00248976
- hcd-2: (allele) WB:WBVar00248977
